glutamate 5-kinase activity
Escherichia coli K-12, Gene Ontology annotations

Catalysis of the reaction: L-glutamate + ATP = L-glutamyl 5-phosphate + ADP + H+.

Identifier: GO:0004349
Parent terms: is a phosphotransferase activity, carboxyl group as acceptor; is a amino acid kinase activity
Aspect: molecular function
Evidence codes: IBA biological aspect of ancestor; IDA direct assay; IEA electronic annotation

Genes annotated directly (1):
- proB (glutamate 5-kinase): enables, IDA PMID:16337196; IDA PMID:17069808; IDA PMID:6319365; IEA; 1 more
